Organism: Homo sapiens
Source: Enrichr library PFOCR Pathways 2023
Set type: genes read from a pathway figure of a published paper
Resource: https://pfocr.wikipathways.org/

Genes (10):
CALM2 CALML3 CALML4 DRD2 GAB4 GNG2 GNG7 PPP3CA PRKCA PRKCH

Gene list: PMC6137108 F3
Study: PMC6137108
